Organism: Homo sapiens
Source: Harmonizome dataset COMPARTMENTS Text-mining Protein Localization Evidence Scores
Set type: cellular component
Association: protein-cellular component associations from automated text-mining of biomedical literature
Measurement: association by text-mining

Genes (8):
- MYO5A (myosin VA)
- KDELR1 (KDEL endoplasmic reticulum protein retention receptor 1)
- MYO5B (myosin VB)
- SNORA29 (small nucleolar RNA, H/ACA box 29)
- ARF1 (ARF GTPase 1)
- CALM3 (calmodulin 3)
- CALM2 (calmodulin 2)
- CALM1 (calmodulin 1)

Set: myosin xi complex
A myosin complex containing a dimer of class XI myosin heavy chains and associated light chains. Myosin XI heavy chain sizes are similar in molecular structure to the class V myosins with 5 to 6 IQ motifs and tail regions with predicted coiled coil domains (forming dimeric molecules) and large C-terminal regions. (Gene Ontology, GO_0031481)
